# Chandiru virus full_polyprotein 1..1320

Organism: Homo sapiens
Source: Enrichr library Virus-Host PPI P-HIPSTer 2020
Set type: human proteins that interact, or are predicted to interact, with a virus or viral protein
Resource: http://phipster.org/

Genes (26):
- GGA2 (golgi associated, gamma adaptin ear containing, ARF binding protein 2)
- AP1G1 (adaptor related protein complex 1 subunit gamma 1)
- RBL1 (RB transcriptional corepressor like 1)
- RB1 (RB transcriptional corepressor 1)
- YWHAE (tyrosine 3-monooxygenase/tryptophan 5-monooxygenase activation protein epsilon)
- CTNNB1 (catenin beta 1)
- SRC (SRC proto-oncogene, non-receptor tyrosine kinase)
- ITGA4 (integrin subunit alpha 4)
- STAT3 (signal transducer and activator of transcription 3)
- AP1B1 (adaptor related protein complex 1 subunit beta 1)
- YWHAZ (tyrosine 3-monooxygenase/tryptophan 5-monooxygenase activation protein zeta)
- YWHAB (tyrosine 3-monooxygenase/tryptophan 5-monooxygenase activation protein beta)
- GRB2 (growth factor receptor bound protein 2)
- YWHAQ (tyrosine 3-monooxygenase/tryptophan 5-monooxygenase activation protein theta)
- YWHAG (tyrosine 3-monooxygenase/tryptophan 5-monooxygenase activation protein gamma)
- YWHAH (tyrosine 3-monooxygenase/tryptophan 5-monooxygenase activation protein eta)
- AP1G2 (adaptor related protein complex 1 subunit gamma 2)
- AP2A1 (adaptor related protein complex 2 subunit alpha 1)
- AR (androgen receptor)
- BRCA1 (BRCA1 DNA repair associated)
- GGA1 (golgi associated, gamma adaptin ear containing, ARF binding protein 1)
- FN1 (fibronectin 1)
- STAT1 (signal transducer and activator of transcription 1)
- GGA3 (golgi associated, gamma adaptin ear containing, ARF binding protein 3)
- AP2A2 (adaptor related protein complex 2 subunit alpha 2)
- AP2B1 (adaptor related protein complex 2 subunit beta 1)
